Transcription factor: ZNF483 (zinc finger protein 483)
Species: Homo sapiens
Database: ChEA3 tissue library, endocrine glands
Content: genes co-expressed with the factor in samples of this tissue

Co-expressed genes (300):
CTD-2554C21.2, ZNF737, RP1-3E10.2, ATP9B, SCAPER, NMNAT1P1, ERVW-1, NDUFA3P2, ZNF471, NDUFB4P6, ZNF354B, RP11-124L9.2, RP3-388M5.8, RP11-317B17.4, HTR1DP1, INTU, FAM228B, AC104058.1, NOPCHAP1, AC007679.4, RP11-477L16.2, CYP3A5, GOLGA8R, BAZ2B, ZNF859P,
RP11-655B23.1, ZNF91, DNAH7, RP11-95J11.1, ZC3H11D, DNM1P47, CTC-470E21.1, KIAA0825, DNAH14, UTRN, AKR1B15, FAM47E, AP000769.1, USP17L2, SYNE2, TNRC6B, SPATA6L, ZNF587B, STK33, UNC80, CTD-2553L13.7, AC124312.1, ANKRD36, ARID1B, GLRX5,
RP11-427P5.2, EFCAB6, KATNAL2, RP1-134O19.3, RP11-848G14.5, SACK1F, FBXO15, CPLANE1, ALMS1, FSIP2, SMAD2, MKRN5P, B4GALNT2, CHD6, C15orf40, DNAH6, RPL23AP40, RP11-201O14.2, TBC1D32, GAPDHP39, ZNF667, RPAP2, SLC2A3P2, OR11Q1P, ERCC6,
TULP4, RP11-320P11.1, ALDH7A1P1, PLEKHM3, MAGI3, HERC1, TIGD1, ZNF676, RP11-98J23.1, AC011816.1, MRPS33P2, RP11-73E6.2, RP11-106E7.1, RP5-1173P7.1, LRBA, SPTLC3, CCT4P2, MTND2P11, RPL17P17, FRK, KB-1562D12.2, LCLAT1, RP11-342L8.2, CFLAR, ARHGEF9,
BLTP1, CCDC122, CUBN, INO80C, ACOT11, GSTO2, VPS13D, AC007312.3, CHP2, BMP2KL, OR52B6, OR2A2, CEP128, UNC13C, CAPS2, CYB5R5, RP11-220I1.4, CYP51A1P3, PATJ, AC026348.1, HMGN2P28, UBE2CP1, MYO9A, AC003989.3, RP11-114N19.5,
RP11-162G10.1, N4BP2, KIAA1328, RP11-1264N5.1, MACF1, RALGAPA2, ADAM32, BIRC6, EFHC1, RP1-76C18.1, HYDIN, AKAP13, KYNU, OR52B5P, HYDIN2, YBX1P3, NRSN1, RP11-972L6.2, ZNF347, DDX10P1, RP11-376N17.4, RUFY3, MRPL57P8, MTRFR, RP4-620E11.4,
DUXB, KMT2C, CRYBG3, RP11-56H7.2, AMZ2P2, RP11-384L8.2, ARID1A, MDN1, KLF17P1, ZNF814, RAF1P1, CIAPIN1P, SETX, HERC2, RREB1, RP11-10G15.4, EIF5A2P1, RP5-1100E15.4, C12orf76, RPS26P21, RP11-317F20.2, GCNT1P1, RP11-117N2.2, ANKRD12, IGF1R,
CTD-2007H13.1, SDCCAG8, HLA-DPB2, CLASP2, BPTF, RPS12P10, RP11-629O1.4, OTUD4P1, CCDC125, ANKAR, PCM1, FGF13, RP13-36G14.3, ATXN3, MBD5, RASEF, NSD1, NCOR1, NEGR1, RP11-174F8.1, ZBTB20, VPS13C, RYR2, FOCAD, AHI1,
NDUFS5P1, RPL12P20, LRP2, PHB1P2, UGGT1, MTND1P21, RP11-528A10.2, HRNR, GOLGB1, OR2Q1P, KLHDC1, ADGB, PSME4, RP11-482L11.1, OR5BJ1P, RP11-73M18.11, NBEAL1, RP11-226E21.4, N4BP2L2, IFT122, HINT2P1, GLG1, NANOGP4, PPP1R8P1, ASPA,
RPL17P3, FBXO7, SHPRH, FGD6, MTR, RP11-18M17.1, SORL1, RP11-6J24.3, ULK4, ATP1B1P1, RP11-354B3.1, RP11-351O1.3, OR2A3P, ZNF585B, HDAC1P2, CTD-2293H3.3, UBR2, TOGARAM2, SSR1P1, RP11-731D1.1, POLR3DP1, AC093826.1, ZFP30, ZNF727, CHD7,
RP11-689E3.2, OSBPL9P4, RANBP2, ZNF493, ARID4B, DDX3P1, BRD10, MYCBP2, ALPK1, RP11-137L10.5, FCRL5, ZSCAN30, CFAP69, RP11-231N9.1, PHB1P6, OR1L4, APOL4, SPG11, CCDC169, MTCO1P46, SLC5A3, HECTD4, USP34, AF196972.3, LRIG3,
RP11-15J10.9, RP11-822E23.6, OR10AD1, USP17L4, CC2D2A, RPL21P23, RBM43P1, NANOGP2, RP11-335E14.1, GOLGA2P5, HDAC1P1, MRPS5, HSPE1P28, NEBL, GPRASP3P1, RPEP3, SLC27A5, PRSS48, PLCE1, MED28P3, MYORG, CTC-421K24.1, AC005042.2, WDR7, NECTIN4-AS1
